WEISS-KRUSZKA SYNDROME
Homo sapiens, Rat Genome Database disease ontology annotations

An autosomal dominant multiple congenital anomaly syndrome characterized by variable but usually mild global developmental delay and common craniofacial abnormalities, including ptosis, abnormal head shape, downslanting palpebral fissures, epicanthal folds, arched eyebrows, and short upturned nose.

Identifier: DOID:9005848
Synonyms: METOPIC RIDGING-PTOSIS-FACIAL DYSMORPHISM SYNDROME; WSKA; ZNF462-RELATED CONDITION; ZNF462-RELATED DISORDERS
Parent terms: is a autosomal dominant disease; is a Developmental Disabilities; is a Craniofacial Abnormalities
Evidence codes: IAGP association of genotype and phenotype

Genes annotated directly (2):
- ZNF462 (zinc finger protein 462): IAGP from ClinVar; IAGP from OMIM; IAGP from ClinVar PMID:25741868; 1 more
- AL807761.4: IAGP from ClinVar
